# negative regulation of neurogenesis

Organism: Danio rerio
Source: Gene Ontology annotations
Aspect: biological process
Evidence codes: IEA electronic annotation; IGI genetic interaction; IMP mutant phenotype

Any process that stops, prevents, or reduces the frequency, rate or extent of neurogenesis, the generation of cells within the nervous system.

Genes annotated directly (6):
- her11 (hairy-related 11): acts upstream of or within, IMP PMID:15590746
- her8a (hairy-related 8a): acts upstream of or within, IMP PMID:21541299; IMP PMID:21586122
- med23 (mediator complex subunit 23): acts upstream of or within, IMP PMID:25564654
- neurog1 (neurogenin 1): acts upstream of or within, IMP PMID:15677337
- notch1a (notch receptor 1a): acts upstream of or within, IGI with ZFIN:ZDB-MRPHLNO-041207-4, ZFIN:ZDB-MRPHLNO-041207-7 PMID:20118921 | involved in, IEA
- prtga (protogenin homolog a (Gallus gallus)): acts upstream of or within, IMP PMID:20335479 | involved in, IEA

Further genes annotated to more specific terms (6):
dip2ba, epha4a, epha4b, sirt2, slit3, tncb

Identifier: GO:0050768
Synonyms: down regulation of neurogenesis; down-regulation of neurogenesis; downregulation of neurogenesis
Parent terms: is a negative regulation of cell development; is a regulation of neurogenesis; is a negative regulation of nervous system development
Regulates: negatively regulates neurogenesis
Child terms with annotated genes: negative regulation of gliogenesis (1); negative regulation of axonogenesis (5)
